Organism: Schizosaccharomyces pombe
Source: PomBase single-locus phenotype annotations

Genes whose perturbation gives this phenotype (1):
- frp1 (Fe(3+)-chelate reductase Frp1): frp1delta (deletion, Enzyme assay data) PMID:8321236; frp1-G100 (partial_amino_acid_deletion, Not assayed or wild type, Enzyme assay data) PMID:8321236

Phenotype: abolished ferric-chelate reductase activity
A molecular function phenotype in which ferric-chelate reductase activity is absent.
Identifier: FYPO:0001848
Synonyms: ferric-chelate reductase activity abolished
Parent terms: is a abolished catalytic activity; is a abnormal ferric-chelate reductase activity
